Disease: sialuria
Species: Mus musculus
Database: Alliance of Genome Resources disease annotations
Description: A lysosomal storage disease characterized by increased sialic acid in the urine.
Identifier: DOID:3659
Synonyms: Finnish Type Sialuria; Finnish type sialurias; NSD; Salla Disease; SD; Sialic Acid Storage Disease
Parent terms: is a Lysosomal Storage Diseases, Nervous System
Evidence codes: IEA electronic annotation; TAS traceable author statement

Associated genes (2):
- Gne (glucosamine (UDP-N-acetyl)-2-epimerase/N-acetylmannosamine kinase): implicated via orthology, IEA based on GNE (Hsa)
- Slc17a5 (solute carrier family 17 (anion/sugar transporter), member 5): implicated via orthology, IEA based on SLC17A5 (Hsa) | implicated, TAS (Slc17a5<tm1Lex>) PMID:20007460
